Breast_Crawford08_971genes
Homo sapiens, GeneSigDB

Dataset S4. Probe sets on the human Affymetrix U133 microarray equivalent to the Mvt-1/Brd4 Mouse microarray signature

Tissue: Breast
Study organism: Human
Platform: affy_U133A
Source paper: PMID 18427120, DataS41

Genes (376):
TRIP13, FANCD2, VSIR, MKI67, MTHFR, FEN1, SPC25, LIPG, PFDN5, POSTN, UNC5B, RRM1, SULF2, DIXDC1, MYH1, BRCA1, TCN2, DTL, FOXM1, KIF20B, ARHGAP11A, LAMP2, GDPD2, GMNN, TNFRSF1B,
SLC39A10, CDC6, ECT2, SEMA3C, RPL22, DCTD, DDX17, CP, H2AC25, EZH2, GNB4, SLC30A1, KLHL24, UBE2C, STEAP1, CMC2, GCAT, SYNE3, LMNA, CAD, WIZ, MRNIP, CCNE2, NFE2L2, PNRC1,
TMEM209, CDCA8, STMN1, VLDLR, DNMT1, ANP32E, PINK1, DEPDC1B, LTBP1, SACK1D, CENPA, RPA2, NDC1, RANGAP1, RNFT1, CDCA3, KIF22, YPEL3, FAM111A, RACGAP1, WDHD1, CHEK2, DPP7, RFC4, METTL27,
NME1, TACC3, SESN2, INCENP, CENPF, CALR3, SLC25A24, NDRG4, KIF23, SGK2, SMC2, SNX13, MGME1, HERPUD1, DIPK2A, NUP205, TGFBR1, POLE2, NDC80, KCNT1, DCAF7, DNAAF4, USP9X, PARM1, FOSB,
HS6ST1, KCNK2, CTSE, CHKA, BIRC5, GADD45A, ORC6, DHODH, CDCA7, KNTC1, MAP1LC3A, DCTPP1, CKAP2, ENPP2, LAT2, KPNA2, MASTL, NUSAP1, TLE4, NASP, RCC1, CIRBP, CKS2, ITGB5, FBXO5,
GMFB, UBA7, UBE2T, SASS6, TXNIP, PIGA, CCN3, ATF3, ASF1B, NCAPH, TUBE1, NANS, IDI1, RHOQP2, DHFR, CCSAP, SYNPO, KARS1, PER2, PHYH, DLGAP5, RBL1, RAD51, SLCO4A1, MRE11,
DLEU2, FOSL2, IRX3, STN1, ADGRG6, TRIM54, UGDH, PRIM1, SHCBP1, SCARB1, USP1, ITGB7, CDKN3, XPO1, PCLAF, BORA, SPAG5, WWP2, TTK, AC124303.3, UACA, FZD2, CDC25B, UHRF1, RAD51AP1,
POLD1, BMP7, NUP107, SKP2, HMGA1, E2F8, TIGAR, MLKL, PAWR, HELLS, NPTXR, SGO2, DEPP1, NUP133, AURKA, GTF2E2, PLEK2, CRIM1, ASPM, NUAK1, MLANA, MYLIP, CEP192, TK1, CHST8,
FOXP1, H2BC4, MLPH, NEDD4L, RAB6B, SESN3, MCM4, CENPI, PBK, KIF20A, MCM6, ESCO2, CDCA2, CCNB1, CLSPN, IKBKG, MCM3, KIFC1, NCAPG2, PLK1, GNAQ, SERPINB2, CASP3, DDIT4, CCNA2,
C1S, BCAT1, ZBTB10, MMP3, RBM14, PRXL2C, TRIM59, UMPS, H1-2, NCAPD2, GSR, H6PD, TPX2, FOXN3, SGO1, SUV39H1, EPS8, KMT2E, PALS2, PTTG1, HEXB, RRM2, TRIB3, LSM6, MXRA8,
HMGB2, MAD2L1, HMMR, MCM5, HAUS6, KIF11, GDPD3, PRKG2, BUB1B, TIAM1, NME1-NME2, FBLIM1, CDC45, GATM, CENPU, DUSP1, CENPE, ZFP36, FAS, CENPH, AUNIP, CCNB2, HJURP, MMP10, SMC4,
DNAJC9, HAO1, MTFR2, PTPRR, PHEX, MIR106B, ACSL1, PRC1, KIF2C, SEMA3B, POLE, BHLHE40, CDC25C, SPCS3, MCM2, BUB1, KLF4, MCM7, CBL, TOP2A, AURKB, DNAAF2, CDC7, PSAT1, IL18RAP,
BLM, ANLN, KIF18A, DNA2, FOXC1, TROAP, CDCA5, SDF4, MIMS2, RHOQ, NEIL3, LIG1, TOMM7, PROCR, NFIL3, NUBP1, PBXIP1, OGN, MIS18A, SLC1A4, MSRB3, NQO2, FIGNL1, ESPL1, CHEK1,
HSPA4L, PDGFC, CDON, EYA2, LECT2, LSM4, IL24, EXO1, FOS, DCK, GALNT7, CCNF, ETV4, ARHGAP19, CDC20, PIMREG, FXYD5, ID1, HIPK2, NEK2, ATAD2, SRF, TIMELESS, NUP93, MTM1,
ZWILCH, RAD18, TOPBP1, ZDHHC2, RPL37A, DDIT3, DHPS, LRP8, NFKBIE, EVI2A, PLK4, MELK, ETV5, FSAF1, PCOLCE2, ABCE1, CDKN2D, NSD2, SORL1, GHR, SKA1, FAM13B, PTGDS, SUV39H2, FBXO28,
RFC5
